# thiamine phosphate phosphatase activity (GO:0042131)

Organism: Mus musculus
Source: miEAA, GO Annotations indirect mature

microRNAs (1):
- mmu-miR-3062-5p
